Organism: Homo sapiens
Source: GTRD 20.06 (part 1 of 2)
Method: at least one ChIP-seq meta-cluster of the factor in the promoter, -1000 to +100 bp from the transcription start site

Bound genes (4653):
A1BG, A2M, AAAS, AADACP1, AAGAB, AAK1, AARS1, AASS, ABALON, ABCA17P, ABCA3, ABCA4, ABCA7, ABCB10, ABCB6, ABCC11, ABCC2, ABCC4, ABCF3, ABHD12, ABHD13, ABHD2, ABHD5, ABITRAM, ABLIM2,
AC002128.2, AC002310.2, AC002456.1, AC002470.1, AC002480.4, AC003092.1, AC003101.2, AC004233.1, AC004233.2, AC004803.1, AC004825.2, AC004895.1, AC004908.2, AC004917.1, AC005154.4, AC005280.1, AC005342.1, AC005392.3, AC005529.1, AC005540.1, AC005609.2, AC005632.3, AC005828.3, AC005828.4, AC005920.1,
AC005921.2, AC006483.2, AC006581.1, AC007283.1, AC007731.3, AC007993.2, AC008434.1, AC008440.3, AC008592.2, AC008735.1, AC008750.5, AC008760.2, AC009093.4, AC009118.2, AC009127.1, AC009269.5, AC009812.1, AC010201.1, AC010205.1, AC010327.5, AC010333.3, AC010487.3, AC010654.1, AC010761.2, AC010997.3,
AC012306.2, AC012409.1, AC012485.1, AC012676.3, AC013546.1, AC013565.3, AC013726.1, AC015802.5, AC015813.1, AC015849.2, AC017100.1, AC018521.2, AC018653.3, AC018730.1, AC019257.2, AC020558.1, AC020891.2, AC020978.7, AC021491.1, AC022146.2, AC022400.4, AC022509.3, AC022915.3, AC023137.1, AC023906.3,
AC025271.3, AC025465.1, AC026765.2, AC027243.1, AC027243.2, AC027801.1, AC035139.1, AC040174.1, AC040914.1, AC040934.1, AC048382.6, AC055717.2, AC063962.1, AC068014.1, AC068196.1, AC068580.1, AC068790.6, AC068831.6, AC068987.2, AC069185.1, AC073283.2, AC074044.1, AC074050.2, AC074327.1, AC078962.3,
AC079174.1, AC079305.1, AC079305.3, AC083900.1, AC084018.1, AC084018.2, AC084024.3, AC084211.1, AC084871.1, AC087239.1, AC087518.1, AC087752.3, AC090229.1, AC090340.1, AC090607.5, AC091053.1, AC091133.3, AC091179.1, AC091564.5, AC091826.2, AC091965.1, AC092574.2, AC092674.1, AC092720.1, AC092944.1,
AC093152.1, AC093620.1, AC093627.3, AC096920.1, AC097641.2, AC098850.2, AC098934.4, AC099524.1, AC099811.5, AC100775.1, AC100791.3, AC100835.1, AC103591.3, AC103702.1, AC104521.1, AC104695.4, AC105137.2, AC106739.1, AC106820.4, AC107884.2, AC108136.1, AC110285.5, AC111149.2, AC111182.1, AC112219.2,
AC114271.1, AC114401.1, AC116025.2, AC116351.2, AC119427.1, AC121247.1, AC121761.2, AC123595.2, AC124067.4, AC124276.1, AC124861.1, AC125494.1, AC126773.6, AC130371.1, AC133550.3, AC138512.1, AC145207.7, AC211433.2, AC233280.1, AC233992.3, AC245014.3, AC254629.1, AC254633.1, ACAA1, ACACA,
ACACB, ACAD10, ACAP2, ACAP3, ACAT2, ACE2, ACE2-DT, ACKR2, ACO2, ACOX1, ACOXL-AS1, ACP7, ACRBP, ACSF3, ACSL3, ACSL5, ACSL6, ACSL6-AS1, ACSM1, ACSS1, ACSS2, ACTB, ACTN4, ACTR1A, ACVR1,
ACVR1C, ACVR2A, ACYP2, ADAM15, ADAM17, ADAM19, ADAM22, ADAMTS5, ADAMTS7P4, ADAMTS9, ADAMTSL2, ADAMTSL5, ADAP2, ADAT1, ADAT2, ADCY3, ADCY7, ADCY9, ADD1, ADD3, ADGRA3, ADGRG1, ADGRL1-AS1, ADGRV1, ADH4,
ADH6, ADIG, ADISSP, ADK, ADNP, ADNP-AS1, ADPGK, ADPRM, ADRA1D, ADSS1, AF186192.3, AFAP1L1, AFDN, AFG2B, AFP, AGAP1-IT1, AGAP3, AGFG2, AGK, AGK-DT, AGMAT, AGMO, AGPAT1, AGPAT3, AGT,
AGXT, AHCY, AHCYL2, AHI1, AHI1-DT, AHNAK, AHSG, AIDAP2, AIFM1, AIFM2, AJ009632.2, AJAP1, AJUBA, AK4, AK5, AKAP1, AKAP1-DT, AKAP2, AKR1C4, AKR1D1, AKT2, AL022313.2, AL031600.2, AL031665.2, AL031848.1,
AL033528.2, AL035252.3, AL035404.2, AL049874.3, AL050320.1, AL109945.1, AL117332.1, AL117348.1, AL118522.1, AL121578.3, AL121829.2, AL121845.4, AL132801.1, AL133255.1, AL133299.1, AL133372.2, AL136301.1, AL136982.7, AL137009.1, AL137071.1, AL137802.2, AL137856.1, AL138831.2, AL139120.1, AL139230.1,
AL139412.1, AL157400.3, AL157400.5, AL158817.1, AL158835.2, AL160035.1, AL161421.1, AL161729.1, AL161937.1, AL162390.1, AL162497.1, AL163953.1, AL352984.1, AL353581.1, AL353732.1, AL353747.2, AL354861.3, AL354892.1, AL354892.2, AL355472.3, AL355870.1, AL356019.1, AL356309.1, AL356310.1, AL356441.1,
AL356488.2, AL357033.3, AL358115.1, AL359710.1, AL359915.1, AL360012.1, AL360182.2, AL390294.1, AL391069.3, AL392172.1, AL442067.1, AL442128.2, AL450267.1, AL450468.2, AL450992.1, AL500522.1, AL512598.1, AL589990.1, AL590644.1, AL592402.1, AL592424.1, AL596094.1, AL606537.1, AL627171.1, AL732314.6,
ALAS1, ALDH1A3, ALDH3A1, ALDH3A2, ALDH5A1, ALG11, ALG1L1P, ALG5, ALG9, AMBRA1, AMD1, AMDHD1, AMDHD2, AMMECR1L, AMOTL2, AMPD2, AMPD3, ANAPC13, ANAPC2, ANG, ANGEL1, ANGPTL1, ANGPTL2, ANGPTL8, ANK1,
ANK2, ANKAR, ANKIB1, ANKMY1, ANKMY2, ANKRD1, ANKRD10, ANKRD11, ANKRD11-AS2, ANKRD12, ANKRD13A, ANKRD13C, ANKRD13C-DT, ANKRD13D, ANKRD17, ANKRD17-DT, ANKRD46, ANKRD55-AS1, ANKRD6, ANKRD63, ANKRD65, ANKS3, ANO10, ANO6, ANP32B,
ANTXR1, ANXA2, ANXA4, AOC4P, AOPEP, AOX1, AP000769.2, AP000892.1, AP000911.1, AP000936.1, AP001160.2, AP001160.3, AP001880.2, AP002761.2, AP003128.1, AP003306.1, AP003419.2, AP003419.3, AP006287.2, AP1AR, AP1B1, AP2A2, AP2B1, AP2M1, AP3M1,
AP3M2, AP3S2, AP5B1, AP5M1, AP5S1, AP5Z1, APBA2, APBA3, APBB1IP, APCDD1, APEX1, APLF, APLP2, APOA1, APOA2, APOA5, APOB, APOC3, APOF, APOH, APOL1, APP, APP-DT, APPL2, APTX,
AQP11, AQR, ARAP2, ARAP2-AS1, ARCN1, ARFGAP2, ARFRP1, ARHGAP10, ARHGAP15, ARHGAP24, ARHGAP25, ARHGAP29, ARHGAP29-AS1, ARHGAP31, ARHGAP31-AS1, ARHGAP45, ARHGEF1, ARHGEF37, ARHGEF40, ARID1A, ARID1B, ARID2, ARID5A, ARID5B, ARL2,
ARL2-SNX15, ARL5A, ARL5B, ARL6IP6, ARL8B, ARLN, ARMC2, ARMC9, ARNT, ARPC2, ARPP19, ARRDC3, ARRDC3-AS1, ARSB, ARSF, ARSG, ART5, ARV1, ASB1, ASB18, ASCC2, ASF1A, ASF1B, ASGR1, ASH2L,
ASNSD1, ASPSCR1, ASTN1, ATAD3A, ATF2, ATF5, ATG3, ATIC, ATL3, ATOH8, ATP13A4, ATP1B1, ATP1B3, ATP23, ATP2A2, ATP2C1, ATP5MC2, ATP5PD, ATP5PF, ATP6V0B, ATP6V0E2-AS1, ATP6V1A, ATP7B, ATP8B1-AS1, ATR,
ATXN7L1, AUNIP, AUP1, AURKA, AURKAIP1, AURKB, AUTS2, AXIN2, AXL, B3GAT2, B3GNT3, B3GNT5, B4GALNT1, B4GALNT4, B4GALT6, B4GALT7, B9D2, BABAM2, BACE2, BACH2, BAG1, BAHCC1, BAIAP2, BAIAP2-DT, BAIAP3,
BANP, BAP1, BAZ2B, BBOX1, BBS4, BBS9, BBX, BCAM, BCAP31, BCAR1, BCAR3, BCKDK, BCL2L1, BCL6, BCL7A, BCL9L, BCLAF1, BCOR, BCR, BCRP8, BCS1L, BDH1, BEND7, BFSP1, BFSP2,
BHLHE40, BICRA, BICRA-AS2, BIRC7, BISPR, BLMH, BLOC1S2, BLOC1S3, BLOC1S5, BLOC1S5-TXNDC5, BMAL1, BMF, BMI1, BMP8B, BMS1, BMS1P4, BMS1P4-AGAP5, BNIP3, BNIP3L, BOC, BOLA3, BOLA3-DT, BOP1, BPHL, BPIFB1,
BPIFB2, BRD3, BRDT, BRF2, BRI3, BRIX1, BRPF3, BRSK1, BRWD1, BSG, BSPRY, BST2, BTAF1, BTBD1, BTBD2, BTNL12P, BTNL9, BUB3, BX322559.1, BYSL, BZW1, BZW1-AS1, BZW2, C10orf88, C10orf90,
C11orf68, C12orf60, C14orf39, C14orf93, C17orf58, C17orf75, C1GALT1, C1orf105, C1orf53, C1QL1, C1QTNF2, C1QTNF6, C2, C20orf204, C22orf42, C2CD2L, C2CD4A, C2CD5, C3, C3orf86P, C4BPA, C4BPB, C4orf36, C5orf24, C6orf52,
C8A, C9orf72, C9orf85, CA5A, CA8, CABIN1, CABLES1, CABP1-DT, CACHD1, CACNA1G, CACNA2D1, CACNB1, CACNB4, CADM2, CALCOCO2, CALHM6, CALM2, CALY, CAMK2D, CAMK2N1, CAMSAP1, CAMSAP2, CANT1, CAP1P2, CAPG,
CAPNS1, CAPRIN2, CAPS2, CAPZA2, CARD19, CARD9, CARMIL3, CARS1, CARS2, CASC3, CASP2, CASP4, CASP7, CASS4, CAST, CASTOR1, CASZ1, CATSPER2, CATSPER2P1, CBFB, CBL, CBLL1, CBR3-AS1, CBX3, CBX5,
CCBE1, CCDC102A, CCDC106, CCDC107, CCDC110, CCDC117, CCDC12, CCDC13-AS1, CCDC150, CCDC157, CCDC159, CCDC181, CCDC192, CCDC194, CCDC198, CCDC38, CCDC40, CCDC57, CCDC62, CCDC71L, CCDC85C, CCDC86, CCDC88A, CCDC88B, CCDC92,
CCDC97, CCHCR1, CCL15, CCL20, CCL3, CCN2, CCNC, CCND1, CCND3, CCNI, CCSER2, CCT2, CD19, CD244, CD36, CD55, CD70, CD74, CD8A, CDAN1, CDC14A, CDC14B, CDC20B, CDC34, CDCA3,
CDCA4, CDCA7, CDH2, CDIPT, CDIPTOSP, CDK11A, CDK11B, CDK13, CDK14, CDK16, CDK17, CDK2, CDK5, CDK5R1, CDK5RAP1, CDK6, CDK6-AS1, CDK7, CDKN1B, CDKN2C, CDS1, CDV3, CEBPA, CELF1, CELSR1,
CENATAC, CENPA, CEP112, CEP120, CEP131, CEP135, CEP164, CEP170, CEP250, CEP43, CEP44, CEP57, CEP63, CEP68, CEP95, CERK, CERS4, CES1, CFAP418-AS1, CFAP57, CFAP65-AS1, CFAP68, CFAP74, CFAP97, CFB,
CFDP1, CFLAR, CGB1, CGNL1, CGRRF1, CHCHD2, CHCHD2P1, CHCT1, CHD1L, CHD2, CHD6, CHEK2, CHILL1, CHKA, CHML, CHMP4A, CHMP5, CHN2, CHP1, CHPT1, CHRNB1, CHROMR, CHST13, CHST15, CHST3,
CHST9, CHSY1, CIAO1, CIAO2A, CIAO3, CIMAP3, CIMIP6, CIPC, CIRBP, CIROZ, CISD1, CISH, CITED1, CIZ1, CKAP2L, CKAP4, CKAP5, CKMT2-AS1, CKS1B, CLASP1, CLASP2, CLCF1, CLCN4, CLDN14, CLDN7,
CLEC16A, CLEC2D, CLEC4OP, CLIC1, CLIC4, CLIC5, CLIP3, CLK1, CLK3, CLK4, CLN6, CLOCK, CLPB, CLPX, CLSTN3, CLU, CLUL1, CMIP, CMTM4, CNBP, CNN2, CNOT12, CNOT8, CNTRL, COA1,
COA4, COG2, COIL, COL13A1, COL17A1, COL1A1, COL1A2, COL22A1, COL4A1, COL4A2, COL4A3, COL6A2, COL9A3, COMMD3, COMMD6, COMTD1, COPB2, COPB2-DT, COPS4, COPS8, COPS8-DT, COQ10A, COQ4, COQ5, COQ7-DT,
COQ8A, COQ8B, CORO7, COX10, COX10-DT, COX20, COX7CP3, CP, CPAMD8, CPAP, CPB2, CPD, CPEB2, CPEB2-DT, CPEB4, CPED1, CPLX2, CPN2, CPNE5, CPOX, CPPED1, CPSF1, CPSF4L, CPSF6, CRABP2,
CRACDL, CRACR2A, CRACR2B, CRB1, CREB1, CREB3, CREB3L1, CREB3L2, CREB5, CREBRF, CREM, CRIM1, CRIM1-DT, CRIP2, CRIPTO, CRISPLD2, CRK, CRKL, CRLF1, CRLF3, CRLS1, CRMP1, CRPPA-AS1, CRTAP, CRYBB1,
CRYBB2, CRYGN, CS, CSAD, CSF3, CSF3R, CSGALNACT1, CSGALNACT2, CSGALNACT2-DT, CSNK1A1, CSNK1D, CSNK1G2, CSTF1, CSTPP1, CTBP1, CTIF, CTNNB1, CTPS1, CTSA, CTSB, CTSC, CTSD, CTSZ, CTTN, CTTNBP2,
CTU2, CUEDC1, CUEDC2, CUL2, CUL4A, CXCL17, CXCL2, CXCL8, CXXC5, CXXC5-AS1, CYB5A, CYB5D1, CYB5D2, CYB5R4, CYBRD1, CYCS, CYGB, CYKILR, CYP11B1, CYP17A1, CYP26C1, CYP27A1, CYP2R1, CYP39A1, CYP3A43,
CYP46A1, CYP51A1, CYP51A1-AS1, CYP7A1, CYREN, CYRIB, DAAM1, DAB2IP, DAGLB, DAO, DAP-DT, DAP3, DAPK1, DAPK2, DBIL5P, DBN1, DBNDD2, DCAF11, DCBLD2, DCDC2, DCDC2C, DCLK3, DCP1A, DCP1B, DCPH1,
DCUN1D4, DCUN1D5, DCXR, DCXR-DT, DDB2, DDHD1, DDHD1-DT, DDHD2, DDR1, DDR2, DDRGK1, DDX31, DDX5, DECR1, DECR2, DEDD, DEDD2, DEGS1, DENND10, DENND11, DENND4A, DENND4C, DEPDC4, DEPP1, DESI1,
DFFA, DGCR8, DGKA, DGKD, DGUOK-AS1, DHRS13, DHRS2, DHRS4-AS1, DHRS4L1, DHRS4L2, DHX15, DHX30, DIAPH1, DIAPH2, DIP2C-AS1, DISC1, DISP2, DIXDC1, DKK1, DLC1, DLG5, DLGAP4-AS1, DLL4, DLX3, DMAC2L,
DMAP1, DMGDH, DMKN, DMTN, DNAAF8, DNAH10, DNAJB1, DNAJB14, DNAJB4, DNAJC1, DNAJC27, DNAJC27-AS1, DNAJC5, DNAJC9, DNAJC9-AS1, DNASE1, DNLZ, DNMBP, DNMT3B, DNPEP, DOCK3, DOCK5, DOCK6, DOP1B, DORIP1,
DPEP1, DPM1, DPP7, DPP9, DPY19L1, DPY19L2P3, DPY19L4, DPYSL3, DR1, DRAP1, DRC7, DRC9, DRG2, DSCR9, DSP, DSP-AS1, DST, DSTYK, DTNB, DTWD1, DTX1, DTX3L, DUS2, DUSP10, DUSP16,
DUSP19, DUSP28, DUSP4, DUSP6, DVL1, DVL2, DYM, DYNC1I2, DYNLRB1, DYNLT2, E2F1, E2F3, E2F6, EBF3, EBNA1BP2, ECE1, ECPAS, ECT2, EDA, EDRF1, EDRF1-DT, EED, EEF1A1P23, EEF1D, EEIG1,
EEPD1, EFCAB13, EFEMP2, EFL1, EFNA1, EFNA4, EFNA4-EFNA3, EHBP1, EHD1, EHMT1, EHMT2, EIF2AK3-DT, EIF2AK4, EIF2B4, EIF2D, EIF3D, EIF3F, EIF3J, EIF3J-DT, EIF3K, EIF4E, EIF4ENIF1, EIF4G1, EIF5A, ELAVL1,
ELF1, ELF4, ELL, ELL3, ELMO2, ELMOD2, ELOA-AS1, ELOBP2, ELP1, ELP2, ELP3, EMC1, EMC1-AS1, EMC9, EME2, EMG1, EMG1-1, EMILIN2, EML6, EMP2, EMSY, EMSY-DT, EMX2, EMX2OS, ENAH,
ENAM, ENC1, ENGASE, ENO1, ENO2, ENO3, ENPP2, ENPP3, ENSG00000004866, ENSG00000120341, ENSG00000137843, ENSG00000145979, ENSG00000146147, ENSG00000151067, ENSG00000156273, ENSG00000158169, ENSG00000167807, ENSG00000172186, ENSG00000176124, ENSG00000176654, ENSG00000176700, ENSG00000177173, ENSG00000178660, ENSG00000178882, ENSG00000179362,
ENSG00000181222, ENSG00000184220, ENSG00000187812, ENSG00000188365, ENSG00000188850, ENSG00000196605, ENSG00000197182, ENSG00000197582, ENSG00000197943, ENSG00000198526, ENSG00000203441, ENSG00000203706, ENSG00000204003, ENSG00000204352, ENSG00000204422, ENSG00000205534, ENSG00000205622, ENSG00000205794, ENSG00000205976, ENSG00000206417, ENSG00000206549, ENSG00000206828, ENSG00000213539, ENSG00000213594, ENSG00000213946,
ENSG00000214189, ENSG00000214283, ENSG00000214559, ENSG00000215110, ENSG00000215270, ENSG00000215311, ENSG00000215409, ENSG00000215878, ENSG00000217094, ENSG00000217950, ENSG00000218027, ENSG00000218363, ENSG00000218617, ENSG00000219190, ENSG00000219681, ENSG00000220412, ENSG00000223508, ENSG00000223723, ENSG00000223745, ENSG00000224277, ENSG00000224430, ENSG00000224467, ENSG00000224505, ENSG00000224540, ENSG00000224579,
ENSG00000224585, ENSG00000224677, ENSG00000224861, ENSG00000225173, ENSG00000225297, ENSG00000225422, ENSG00000225650, ENSG00000225760, ENSG00000225806, ENSG00000225850, ENSG00000225914, ENSG00000225975, ENSG00000226268, ENSG00000226386, ENSG00000226415, ENSG00000226419, ENSG00000226425, ENSG00000226441, ENSG00000226580, ENSG00000227014, ENSG00000227036, ENSG00000227110, ENSG00000227195, ENSG00000227203, ENSG00000227706,
ENSG00000227775, ENSG00000228015, ENSG00000228259, ENSG00000228274, ENSG00000228288, ENSG00000228305, ENSG00000228340, ENSG00000228695, ENSG00000228998, ENSG00000229106, ENSG00000229143, ENSG00000229167, ENSG00000229358, ENSG00000229539, ENSG00000229666, ENSG00000229715, ENSG00000229766, ENSG00000229970, ENSG00000230024, ENSG00000230201, ENSG00000230438, ENSG00000230647, ENSG00000230658, ENSG00000230690, ENSG00000230952,
ENSG00000231184, ENSG00000231188, ENSG00000231294, ENSG00000231441, ENSG00000231471, ENSG00000231566, ENSG00000231840, ENSG00000231881, ENSG00000231988, ENSG00000232104, ENSG00000232185, ENSG00000232187, ENSG00000232298, ENSG00000232334, ENSG00000232873, ENSG00000232874, ENSG00000233529, ENSG00000233639, ENSG00000233780, ENSG00000233825, ENSG00000233891, ENSG00000233928, ENSG00000234076, ENSG00000234337, ENSG00000234350,
ENSG00000234402, ENSG00000234494, ENSG00000234685, ENSG00000234690, ENSG00000234695, ENSG00000234927, ENSG00000235088, ENSG00000235151, ENSG00000235159, ENSG00000235181, ENSG00000235240, ENSG00000235494, ENSG00000235689, ENSG00000236017, ENSG00000236053, ENSG00000236153, ENSG00000236491, ENSG00000236514, ENSG00000236519, ENSG00000236591, ENSG00000236643, ENSG00000236751, ENSG00000236773, ENSG00000236790, ENSG00000236857,
ENSG00000237004, ENSG00000237584, ENSG00000237601, ENSG00000237945, ENSG00000237947, ENSG00000238058, ENSG00000238123, ENSG00000238150, ENSG00000239941, ENSG00000240163, ENSG00000240180, ENSG00000240875, ENSG00000241146, ENSG00000242001, ENSG00000242136, ENSG00000242162, ENSG00000243225, ENSG00000243243, ENSG00000243479, ENSG00000244167, ENSG00000244239, ENSG00000244255, ENSG00000244286, ENSG00000244619, ENSG00000245552,
ENSG00000245694, ENSG00000245750, ENSG00000246889, ENSG00000247199, ENSG00000247844, ENSG00000248235, ENSG00000248275, ENSG00000248461, ENSG00000248590, ENSG00000248740, ENSG00000249085, ENSG00000249240, ENSG00000249262, ENSG00000249427, ENSG00000249673, ENSG00000249740, ENSG00000250030, ENSG00000250644, ENSG00000250678, ENSG00000251249, ENSG00000251405, ENSG00000252192, ENSG00000253133, ENSG00000253173, ENSG00000253186,
ENSG00000253257, ENSG00000253320, ENSG00000253455, ENSG00000253552, ENSG00000253603, ENSG00000253669, ENSG00000253720, ENSG00000253785, ENSG00000254013, ENSG00000254233, ENSG00000254635, ENSG00000254638, ENSG00000254692, ENSG00000254732, ENSG00000254779, ENSG00000254929, ENSG00000255136, ENSG00000255138, ENSG00000255139, ENSG00000255182, ENSG00000255254, ENSG00000255400, ENSG00000255507, ENSG00000255552, ENSG00000255568,
ENSG00000255585, ENSG00000255663, ENSG00000256206, ENSG00000256276, ENSG00000256514, ENSG00000257221, ENSG00000257303, ENSG00000257402, ENSG00000257839, ENSG00000257878, ENSG00000258017, ENSG00000258082, ENSG00000258101, ENSG00000258186, ENSG00000258285, ENSG00000258404, ENSG00000258446, ENSG00000258457, ENSG00000258474, ENSG00000258503, ENSG00000258504, ENSG00000258529, ENSG00000258623, ENSG00000258633, ENSG00000258704,
ENSG00000258741, ENSG00000258793, ENSG00000258887, ENSG00000258957, ENSG00000258982, ENSG00000259003, ENSG00000259066, ENSG00000259144, ENSG00000259164, ENSG00000259215, ENSG00000259251, ENSG00000259347, ENSG00000259349, ENSG00000259425, ENSG00000259522, ENSG00000259577, ENSG00000259579, ENSG00000259641, ENSG00000259687, ENSG00000259699, ENSG00000259826, ENSG00000259827, ENSG00000259843, ENSG00000260352, ENSG00000260475,
ENSG00000260526, ENSG00000260782, ENSG00000260899, ENSG00000261202, ENSG00000261220, ENSG00000261242, ENSG00000261303, ENSG00000261348, ENSG00000261459, ENSG00000261496, ENSG00000261549, ENSG00000261553, ENSG00000261863, ENSG00000261886, ENSG00000262001, ENSG00000262222, ENSG00000262633, ENSG00000262772, ENSG00000263013, ENSG00000263293, ENSG00000263370, ENSG00000263682, ENSG00000263917, ENSG00000263958, ENSG00000264070,
ENSG00000264538, ENSG00000264589, ENSG00000264630, ENSG00000265342, ENSG00000265451, ENSG00000265758, ENSG00000265799, ENSG00000266501, ENSG00000266913, ENSG00000266950, ENSG00000267084, ENSG00000267140, ENSG00000267147, ENSG00000267166, ENSG00000267174, ENSG00000267228, ENSG00000267239, ENSG00000267278, ENSG00000267314, ENSG00000267335, ENSG00000267336, ENSG00000267385, ENSG00000267740, ENSG00000267742, ENSG00000267760,
ENSG00000267768, ENSG00000268080, ENSG00000268267, ENSG00000268279, ENSG00000268364, ENSG00000268575, ENSG00000268643, ENSG00000268744, ENSG00000268870, ENSG00000269038, ENSG00000269458, ENSG00000270269, ENSG00000270504, ENSG00000270607, ENSG00000270708, ENSG00000271040, ENSG00000271284, ENSG00000271399, ENSG00000271414, ENSG00000271430, ENSG00000271495, ENSG00000271855, ENSG00000271857, ENSG00000271888, ENSG00000272086,
ENSG00000272146, ENSG00000272273, ENSG00000272277, ENSG00000272562, ENSG00000272657, ENSG00000272692, ENSG00000272734, ENSG00000272927, ENSG00000272931, ENSG00000272969, ENSG00000272980, ENSG00000273047, ENSG00000273129, ENSG00000273154, ENSG00000273171, ENSG00000273217, ENSG00000273269, ENSG00000273270, ENSG00000273654, ENSG00000273701, ENSG00000273724, ENSG00000273961, ENSG00000274760, ENSG00000274884, ENSG00000275110,
ENSG00000275161, ENSG00000275294, ENSG00000275395, ENSG00000275634, ENSG00000275674, ENSG00000275944, ENSG00000276302, ENSG00000276470, ENSG00000277427, ENSG00000277583, ENSG00000277718, ENSG00000277830, ENSG00000278020, ENSG00000278400, ENSG00000278513, ENSG00000278822, ENSG00000278872, ENSG00000279119, ENSG00000279407, ENSG00000279491, ENSG00000279536, ENSG00000279539, ENSG00000279584, ENSG00000279692, ENSG00000279744,
ENSG00000279808, ENSG00000279853, ENSG00000279908, ENSG00000280057, ENSG00000280151, ENSG00000280166, ENSG00000280186, ENSG00000280242, ENSG00000280326, ENSG00000280333, ENSG00000280575, ENSG00000280987, ENSG00000281873, ENSG00000281938, ENSG00000282278, ENSG00000282836, ENSG00000282852, ENSG00000283143, ENSG00000283529, ENSG00000283549, ENSG00000283635, ENTPD5, ENTREP2, EPC1-AS1, EPCAM,
EPHA2, EPHB3, EPHB4, EPN2, EPO, EPS8, EPS8L2, EPS8L3, ERAP1, ERAP2, ERBB2, ERC1, ERCC1, ERF, ERFE, ERI1, ERMARD, ERO1A, ERP44, ERVK3-1, ESF1, ESPN, ESYT1, ESYT2, ETF1,
ETFBKMT, ETS1, ETV4, ETV6, EVA1A-AS, EXD1, EXD2, EXD3, EXOC5, EXOC6, EXOSC8, EXT1, EXTL3, EYS, EZH2, F2, F8, FABP1, FABP5P3, FABP5P5, FADS1, FADS2, FAF1, FALEC, FAM107B,
FAM120A, FAM120AOS, FAM13A, FAM163A, FAM168A, FAM169A, FAM185A, FAM193A, FAM193B, FAM199X, FAM204A, FAM20C, FAM219B, FAM222A, FAM227B, FAM241A, FAM241B, FAM3B, FAM47E, FAM53A, FAM53B, FAM76B, FAM78A, FAM81A, FAM86B3P,
FAM89B, FANK1, FARS2, FAS, FASTK, FAXC, FBF1, FBLN1, FBLN7, FBXL8, FBXO11, FBXO15, FBXO31, FBXO33, FBXO34, FBXO34-AS1, FBXO36, FBXO38, FBXO4, FBXO42, FBXO45, FBXO48, FBXO8, FBXO9, FBXW8,
FCER2, FCHSD2, FCRL5, FDFT1, FDX1, FDX2, FDXACB1, FEN1, FER1L4, FERMT1, FES, FGA, FGD4, FGD5P1, FGF11, FGF17, FGF18, FGF2, FGF20, FGF22, FGFR4, FGFRL1, FGGY, FGL1, FHL1,
FHL3, FIBP, FICD, FIP1L1, FKBP14, FKBP2, FKBP3, FLG-AS1, FLJ13224, FLJ38576, FLOT1, FLVCR2, FMO5, FMR1-AS1, FNDC1, FNDC11, FNDC3A, FNDC4, FNIP1, FO704657.1, FOSL2, FOXA2, FOXF1, FOXF2, FOXI3,
FOXJ1, FOXJ3, FOXK2, FOXL2NB, FOXN2, FOXN3, FOXN3-AS1, FOXN4, FOXP1, FPGS, FPR1, FRA10AC1, FRAS1, FRAT2, FRG1FP, FRG1HP, FRMD5, FRMPD1, FSCN1, FSD1, FSTL3, FTH1, FTL, FTSJ1, FUNDC2,
FUT1, FUT5, FUT9, FZD3, FZD9, G6PD, GABBR2, GABPA, GABRA6, GABRB2, GABRE, GADD45A, GAL3ST1, GALE, GALNT2, GAN, GANC, GAS2L1, GAS7, GATAD1, GATAD2A, GBA1, GCA, GCGR, GDF15,
GDF9, GDI2, GDPD3, GEMIN4, GEMIN6, GFM2, GFPT1, GFY, GGA1, GGH, GGNBP2, GHITM, GIN1, GINS3, GJB1, GJC1, GLB1L3, GLIPR1L1, GLMP, GLRX, GLT8D2, GLTPD2, GLUD1P2, GLUD1P3, GMDS,
GNA13, GNAI2, GNAL, GNAS, GNAS-AS1, GNB1, GNB2, GNB3, GNG4, GNL1, GNL3, GOLGA1, GOLGA3, GOLGA6L2, GOLGA6L7, GOLGA7, GOLGA8M, GOLGA8N, GOLM1, GON4L, GORASP2, GOSR2, GP2, GP6, GPAA1,
GPAT4, GPCPD1, GPLD1, GPR135, GPR156, GPR160, GPR161, GPR17, GPR176, GPR176-DT, GPR180, GPR3, GPR35, GPRC5C, GPX1, GPX2, GPX3, GRB2, GRB7, GREB1, GRHL1, GRHL2, GRHL2-DT, GRHL3, GRID2IP,
GRIP2, GRIPAP1, GRK2, GRM5, GRN, GRP, GSDMD, GSE1, GSG1L, GSK3A, GSN, GSPT1, GSR, GSTCD, GSTO1, GSTP1, GTF2A1, GTF2A1-AS1, GTF2E2, GTF2F2, GTF2H5, GTF2IRD1, GTF2IRD2B, GTF3A, GTF3C1,
GTF3C2, GTF3C2-AS2, GTF3C3, GTPBP8, GUK1, GULP1, GUSB, GXYLT1, GYPC, GZF1, H1-2, H1-4, H2AC11, H2AC25, H2AZ2, H2AZ2-DT, H2BC11, H2BC6, H2BC8, H3-3A, H3-4, H4C16, H4C2, H6PD, HABP4,
HACD3, HAGLR, HAL, HAS2-AS1, HAS3, HAUS4, HAUS8, HBS1L, HCFC2, HCG20, HCN3, HCP5, HDAC5, HDAC8, HDHD3, HDIP1, HEATR1, HEBP2, HECW2, HECW2-AS1, HEG1, HELQ, HELZ, HEMGN, HEMK1,
HERC1, HERC3, HES1, HEXB, HEXIM2, HIGD2B, HINT1, HINT3, HIP1, HIPK1, HIPK1-AS1, HIRA, HISLA, HIST1H3B, HIVEP1, HLA-DMB, HMBOX1, HMCN1, HMGA1, HMGB1, HMGB2, HMGCL, HMGN1, HMGN2, HMGXB3

Factor: TCF7 (transcription factor 7)
